negative regulation of establishment of endothelial barrier (GO:1903141)
Homo sapiens, miEAA, GO Annotations indirect mature

microRNAs (150):
- hsa-miR-1-3p
- hsa-miR-1-5p
- hsa-miR-101-3p
- hsa-miR-101-5p
- hsa-miR-106a-5p
- hsa-miR-106b-5p
- hsa-miR-107
- hsa-miR-1252-3p
- hsa-miR-125a-3p
- hsa-miR-125a-5p
- hsa-miR-126-3p
- hsa-miR-126-5p
- hsa-miR-1277-5p
- hsa-miR-1293
- hsa-miR-133a-3p
- hsa-miR-134-5p
- hsa-miR-140-5p
- hsa-miR-141-5p
- hsa-miR-145-5p
- hsa-miR-147a
- hsa-miR-150-5p
- hsa-miR-15a-5p
- hsa-miR-15b-5p
- hsa-miR-16-1-3p
- hsa-miR-16-5p
- hsa-miR-17-5p
- hsa-miR-181a-5p
- hsa-miR-185-5p
- hsa-miR-186-3p
- hsa-miR-186-5p
- hsa-miR-195-5p
- hsa-miR-199a-3p
- hsa-miR-199a-5p
- hsa-miR-200b-3p
- hsa-miR-200c-3p
- hsa-miR-203a-3p
- hsa-miR-205-3p
- hsa-miR-205-5p
- hsa-miR-206
- hsa-miR-20a-5p
- hsa-miR-20b-5p
- hsa-miR-21-5p
- hsa-miR-296-5p
- hsa-miR-297
- hsa-miR-299-3p
- hsa-miR-29a-3p
- hsa-miR-29b-3p
- hsa-miR-29c-3p
- hsa-miR-302d-3p
- hsa-miR-3126-5p
- hsa-miR-3163
- hsa-miR-3199
- hsa-miR-320a-3p
- hsa-miR-329-3p
- hsa-miR-330-3p
- hsa-miR-335-5p
- hsa-miR-34a-5p
- hsa-miR-34b-3p
- hsa-miR-361-5p
- hsa-miR-362-3p
- hsa-miR-3622a-5p
- hsa-miR-363-5p
- hsa-miR-3646
- hsa-miR-365a-5p
- hsa-miR-365b-5p
- hsa-miR-3662
- hsa-miR-369-3p
- hsa-miR-372-3p
- hsa-miR-373-3p
- hsa-miR-374a-5p
- hsa-miR-374b-3p
- hsa-miR-374b-5p
- hsa-miR-378a-3p
- hsa-miR-378a-5p
- hsa-miR-383-5p
- hsa-miR-3924
- hsa-miR-3925-3p
- hsa-miR-3934-5p
- hsa-miR-3941
- hsa-miR-410-3p
- hsa-miR-423-3p
- hsa-miR-424-5p
- hsa-miR-4263
- hsa-miR-4269
- hsa-miR-429
- hsa-miR-4438
- hsa-miR-4483
- hsa-miR-4497
- hsa-miR-451b
- hsa-miR-4524a-5p
- hsa-miR-4524b-5p
- hsa-miR-4719
- hsa-miR-4735-5p
- hsa-miR-4740-3p
- hsa-miR-4789-5p
- hsa-miR-495-3p
- hsa-miR-497-5p
- hsa-miR-503-5p
- hsa-miR-504-5p
- hsa-miR-5193
- hsa-miR-520g-3p
- hsa-miR-520h
- hsa-miR-567
- hsa-miR-568
- hsa-miR-5682
- hsa-miR-5688
- hsa-miR-5692a
- hsa-miR-5692b
- hsa-miR-5692c
- hsa-miR-5694
- hsa-miR-576-5p
- hsa-miR-598-5p
- hsa-miR-603
- hsa-miR-640
- hsa-miR-646
- hsa-miR-6512-3p
- hsa-miR-660-3p
- hsa-miR-670-5p
- hsa-miR-6715b-5p
- hsa-miR-6720-5p
- hsa-miR-6745
- hsa-miR-6748-5p
- hsa-miR-6756-5p
- hsa-miR-6759-5p
- hsa-miR-6766-5p
- hsa-miR-6767-3p
- hsa-miR-6769a-5p
- hsa-miR-6769b-5p
- hsa-miR-6778-3p
- hsa-miR-6790-3p
- hsa-miR-6793-5p
- hsa-miR-6821-3p
- hsa-miR-6838-5p
- hsa-miR-6849-3p
- hsa-miR-6870-3p
- hsa-miR-6871-3p
- hsa-miR-6873-5p
- hsa-miR-6875-5p
- hsa-miR-7-1-3p
- hsa-miR-7-2-3p
- hsa-miR-7151-3p
- hsa-miR-718
- hsa-miR-764
- hsa-miR-766-3p
- hsa-miR-8052
- hsa-miR-8485
- hsa-miR-9-5p
- hsa-miR-93-5p
- hsa-miR-942-3p
- hsa-miR-95-5p
